Organism: Homo sapiens
Source: Harmonizome dataset Pathway Commons Protein-Protein Interactions
Set type: interacting protein
Association: protein-protein associations from low-throughput or high-throughput protein-protein interaction data
Measurement: association by data aggregation

Genes (1419):
ARL2, RPL4, SNRPC, STAT5A, EIF3L, PYCR2, RGPD4, U2AF1, NT5DC2, MCM3, RPS6KA5, COPS6, RMND1, TWNK, EPDR1, ETF1, GPAT4, ERCC8, PTGES3, PLIN3, MTOR, TAF15, PCNA, APEX1, RPL23,
CTNND1, EXOC2, RPS9, SON, SH3GLB1, ARHGEF10L, RPS6KA4, NARS1, RHEB, PLEKHA1, VAPB, TTI1, UQCRC2, SYNJ2BP, BLOC1S2, NDUFS2, EHHADH, SARS2, ARL15, HLA-B, NF1, USP30, NUP205, PPP2R1B, SCAMP4,
DCTN2, KDM1A, GNA11, CDK5, RABL2A, EXPH5, RARS1, MED13L, CDC37, TBL1XR1, SLC25A22, RPS27, DNAJB2, PTPN9, PCTP, RUBCNL, RPF2, MTDH, VCP, DOP1B, RBBP4, HSDL2, PCYOX1, DNAJB12, SMC3,
DFFA, SF3A3, NCSTN, HSD17B12, IMMT, EXOC8, AGPS, CIP2A, NAPA, SNX2, PRKDC, SV2A, KRT31, RCC1, NDUFAF4, HNRNPR, VPS51, CCDC124, RPL12, GTF3C3, VPS39, EMG1, SDHA, WDR74, STRAP,
KRT85, MPHOSPH10, SNX5, HSPA6, RBX1, PTPN6, WASH2P, RAB1A, SFXN1, SRP68, RPL23A, EXOC6, GBA1, GOLT1B, RPL13, ARFRP1, NUP153, RPL21, DDX55, ATP1A1, CISD2, ARAP3, MED13, PDCD11, NOP2,
CYP51A1, PABPC1, SNAP23, PITPNA, XPO5, SSR1, CTSA, SEC31A, RAB1B, ABHD10, PABPN1, NDUFS7, TSC1, RPN2, MED4, TRMT61B, SNRPF, BLOC1S1, DNAJC9, VAT1, MAGED2, UTP14A, TTF2, PSMD2, UQCRC1,
RRP12, CPT2, STAT3, H3-3A, P4HB, NMT1, EIF5B, PPP2R5C, PPP2R2D, DYNC1I2, MSH6, YWHAE, PHB2, SNX17, GAPVD1, RAP1GDS1, RAI14, OSBPL3, NAPG, CANX, FUBP1, CKS1B, DNAJB1, PGD, RIF1,
MAP2K3, KHSRP, XPOT, NUP160, TUBA1B, EEF1A1, APMAP, COPS8, TBC1D1, SNTB2, SEC61G, PRKAB1, MDFI, FANCI, SRP9, RPS28, HM13, TMED10, TM9SF4, PUS7, PTRH2, SEPTIN10, ZFR, DBR1, RTRAF,
ABR, GTF3C5, DNAJA3, RFC3, RPL3, KIF5B, CCT6A, ASPH, COPS3, NSUN4, TOP2B, MLF2, COG3, VTA1, COPS7B, CDIPT, PML, FEM1B, HSPA8, ALDOA, SNX6, CCT7, TAOK3, EIF2S2, TCEAL2,
UCHL3, RDH13, TIMM23, POP5, PIK3C3, PHLDA3, ARHGAP18, ATAD3A, IPO7, CAB39, CWF19L1, MAP2K2, ATP6V1A, COPS9, AFG3L2, HNRNPAB, RPS29, TJP2, ST13, TOMM70, SKP2, USO1, RAD23A, XRCC6, MED24,
RIN1, RPSA, SSB, SCAMP3, KRT4, CUL4B, SRPRB, RPS4X, YWHAH, VPS52, CLCN7, UBE2C, PSMC6, RAP1A, WRNIP1, DPP3, FANCD2, NIBAN2, SLC16A1, SNX14, TLN1, NDUFA5, ANKFY1, ZNG1F, PUS1,
XRCC5, RPL18, PHLDA2, VPS18, COPB2, RTN4, MAP4, TM9SF1, VAC14, TELO2, AIFM1, DHX16, GALC, DUS3L, RPLP1, MYCBP2, SPAG5, MCM5, MAP2K4, RPL38, NELFCD, VPS26A, DKC1, RHOA, DHX38,
CDC45, ALG1, TTC1, GTF2I, RIC8A, ERGIC1, EXOC5, SRPRA, TGFBRAP1, DDB2, DDX21, PAXBP1, KLHL9, RPL6, RAB7A, OBI1, CLPTM1, POLR1C, RBM22, MDN1, ARCN1, BZW1, ACSL4, PRORP, TBC1D17,
RUVBL2, ZC3H15, PPAN, STX5, SUB1, TTC27, ATG2A, ECSIT, ARRB1, LAMP1, TOX4, ACTB, COPS7A, TXN, DCAF1, MED29, CASK, COPA, ANXA9, PTPN1, AP2M1, COG5, OSBPL10, MCCC2, GCN1,
BYSL, PCBP2, PECR, STX17, BTBD2, MARS1, STK39, TSN, RPS8, UBR5, ATP2A3, TIMM50, ARHGEF2, PDCD4, WDFY1, PTP4A1, C3, ATP6V1E1, EMD, GTPBP1, RAB14, KLC2, IMP3, GEMIN5, RPL15,
CEP78, FBXO7, LUC7L3, HNRNPD, GNAI3, DDX54, RALA, HEATR1, ATP5PO, MED16, ABCF1, RRAS2, TAOK1, HJURP, NEFM, KNTC1, XPO1, SEPTIN11, RAB2A, DNAJB6, CDK1, SLC25A5, STT3A, RAF1, YWHAG,
EXOC7, PPP6C, LUC7L2, TUBA1C, ABI1, TMED1, DDX3X, COX11, FKBP8, CHP1, SS18L1, HS2ST1, MICU2, EXOC3, RUNX1, ATP5PB, POP1, GPC4, GLUD2, HEXIM1, SMU1, ATAD2, DNAJA2, SSR3, YBX3,
SSBP1, HNRNPM, SPATS2L, TFAM, TBC1D10B, MED27, PLA2G4A, RPL17, VPS35, RCN1, CSNK1D, RTCB, SRSF7, NDUFAF3, NSDHL, RPS15A, CCT5, STK4, SLC1A5, FARP1, MAPK13, USP39, HGS, STK38, NOP58,
FAR1, NDUFS3, ACAP2, TTC19, NRAS, TRAPPC4, RBMX, POLR2B, TNS2, CRBN, ZFPL1, STK3, MED25, SQSTM1, RPS14, FDFT1, RAB43, GOLPH3L, DPY30, SNRPD1, HSP90AA1, GYS1, GRTP1, IRS4, SEPTIN9,
DDX39B, NONO, HADHB, RPS27L, HACD3, FBXW9, LUC7L, RALB, PTOV1, SNAP29, TRIM28, RPS17, FAM162A, RPS24, TUBB4B, PPP2CB, SHKBP1, FGD3, EPB41L2, BAG5, DYNLRB1, GSK3B, SYNE2, TNPO1, RPS6KA1,
AGK, FGD4, GLG1, BAZ1B, HTT, ELOC, EPPK1, RSU1, NELFB, DGKQ, TRMT6, CSDE1, RINT1, NCAPG, ILK, RNMT, ATXN10, PURB, AURKB, WASHC4, VASP, SFT2D2, SMC4, PRMT1, VPS36,
RPL27A, G3BP2, ZC3H18, MAGED1, TJP1, NUP98, RPL14, ATP5F1A, VPS45, SNRPA, DNAJA4, USP9X, COMT, TMED2, PHB1, AP3S1, RBM3, STUB1, RANBP9, HSPB1, HSPA9, SCAMP2, PHIP, EIF4B, KCTD3,
YWHAB, SELENBP1, EIF3G, LRR1, LMAN2, PASK, GOLGA2, RAB21, CDK11A, TRMT61A, MRPS9, PPP2R1A, KRT73, KLHL8, PIK3R3, MON2, CAPRIN1, PDS5A, PSEN1, TUBB4A, ATP5PF, SLC25A11, CLN5, INA, PIK3R2,
CDC42BPB, MED12, SNX4, VARS2, GTF3C1, NUP133, RHOF, VAMP3, ATP6V1H, KHDRBS1, SNRPD2, ZMPSTE24, MAPK3, RPS25, POLR3A, NEDD8, GOSR1, NOMO3, PGRMC1, UTP18, USP10, ALYREF, RAD54L2, PEG10, G3BP1,
SYK, CYB5R3, BLOC1S5, RAB13, ALDH3A2, ATP5PD, STT3B, YBX2, STX18, SGK3, HNRNPH1, DARS1, TUBA1A, KEAP1, MED26, TMLHE, EGFR, AP1S1, EIF2S1, TSLIG3B, HDAC11, BAX, CIRBP, IGF2BP1, YIF1A,
PRKCI, MAPK1, SEC61B, KLC4, CARS2, NIPSNAP1, VRK1, NLRX1, NISCH, KLC1, ESYT2, EPB41L5, TRAP1, HSPA1B, AURKA, SEPTIN7, WASHC5, ROCK1, SRP72, RPL31, MRPL38, SIGMAR1, CHCHD3, PARP1, ERBB3,
NCLN, STARD7, SRP14, WDR6, MAIP1, H3C2, POLR2A, COPS2, GEMIN4, YWHAQ, NOP56, GIGYF1, SNX13, EIF4G1, TMEM214, SH3GL2, SLC25A4, AIMP2, RPS7, SEL1L, MCM2, CLCC1, SUCLA2, NKIRAS2, STAT1,
KRTCAP2, EHD1, VAPA, ARFGEF1, SHD, UNC45A, BCAP31, EPHX1, HNRNPA1, RAB3GAP2, FLII, SSR4, TMEM33, PRKAA1, NSUN2, RAB8A, PLOD1, GOSR2, POLR2E, PTPRA, PIK3R4, SMC1A, PTK2B, YME1L1, CPLX1,
CUL3, AKAP8L, ATP5MK, TRMT2A, LEMD3, KLHL22, LARP1, MVB12A, H1-2, ZNF787, UFL1, RUVBL1, CUL1, RAB20, PPP6R3, VPS29, EEF1B2, QARS, HNRNPK, ITPK1, CCNC, SLC25A42, CCDC47, CUL2, POLR2C,
LRRC14, TNPO2, SYNCRIP, DYNC1LI1, LSG1, SRSF1, GM2A, SLC25A1, IK, TOMM22, HMGB1, HADHA, SNX27, DDX27, POLDIP2, MAPK8, MED23, LRPPRC, RCN2, TCP1, ACSL3, SLIRP, ZWILCH, SNAPIN, H1-10,
PIP4K2A, DDOST, MED20, HNRNPU, ESYT1, TERF2, HSPBP1, DAD1, TSG101, PES1, LYPLAL1, VDAC1, BDH1, PPP6R1, HSP90AB1, VPS37B, RPP30, SNRNP70, TARDBP, PITPNM1, SEC22B, H4C6, RPN1, RBM39, AP2A2,
CCT4, NUP210, SKP1, UBE3C, SLC25A13, SLC25A3, ATG3, EPHB2, IPO8, MAPK14, COG4, ARFGEF2, SNX8, DYNC1H1, WLS, FBXO17, SMAD2, PDIA5, NME2, KRT36, EBNA1BP2, PEG3, API5, DNAJB11, SUPV3L1,
RCOR2, RAC1, SEC61A1, CUL5, SNX7, ATP5MF, BTBD1, HLA-H, RAD23B, FBXO44, EDARADD, FBXO22, GPS1, ZMYM2, SAV1, ZC3HAV1, CDC42BPG, SMAD9, AIMP1, HNF4A, DTL, EHD4, ATP6V0C, LAMP2, ETV5,
SRRM2, XAB2, YWHAZ, MAP1S, ZNF326, CDK19, TFIP11, FBXO11, ARL8A, ERLIN2, TUBAL3, AP3B1, RB1, M6PR, HNRNPDL, TIMM10, DYNC1LI2, RDH11, KRT35, UBAP2L, ACIN1, CCDC85C, TXLNA, PMF1, HNRNPA0,
CALR, OSBP, GNPAT, CLPX, NBR1, ZW10, ATAD3B, STIP1, FUS, PRKAR2A, SEC16A, ARHGEF26, BECN1, GBF1, LSM14A, RPL29, SFPQ, GPRASP2, IQGAP2, BCLAF1, DPM1, LMBR1, SART1, EIF3F, OXSR1,
ZNF768, MED17, RPL19, LETM1, P4HA1, RAB35, DOCK1, AP2A1, CLTA, KLHDC2, DNAJA1, SRSF4, CACYBP, CKAP5, SCO2, SF3B3, HOOK1, IKZF1, HHIP, SYNGR1, DHX15, DDX18, PSAP, STX7, DRG1,
NUP85, SNX1, RPS18, SH2D3A, NOLC1, SND1, ACSL1, ATXN2L, TM9SF2, ACOT8, RAB5C, VPS25, NME1, CERS1, SLC30A9, PRP4K, EEF2, CCT3, VIM, GID8, THRAP3, IMPDH2, SLC7A5, TFPI, DHRS7,
EMILIN3, SCFD1, SF3B2, BAG2, DIAPH1, CEBPZ, EIF3C, MOB1B, DDX47, CAD, TNK1, STAM, RPS26, PKP2, TMEM160, IST1, CPT1A, NELFA, MICU1, TBC1D9B, PGRMC2, POLR3D, ANXA6, DOCK5, TNPO3,
DTNBP1, DHRS2, ATP2A2, ATP5F1C, KLHL15, RBM12B-AS1, NIPSNAP2, RUBCN, EXOSC4, EIF3D, RPS10, COPS5, VPS28, VPS11, HECTD1, RBM14, TRAFD1, ERGIC2, CALM1, STAT5B, RPS3A, COPE, SMAD4, ZC3H4, PCBP1,
TAP1, ACLY, SRSF2, WDFY3, EIF3A, PRPF8, FAM186B, KLHL20, PIKFYVE, GOLPH3, RPL8, PLK1, EWSR1, SHMT2, RBM42, TRIP13, STXBP3, WDR36, TUBGCP2, PRPF6, UTP4, TIMM8A, CPSF6, RAP2B, RPS23,
RBM28, BLOC1S4, ATP6V1D, C1QBP, TUBB3, MYO6, GPRC5A, LRRC47, PRPF19, CLINT1, FN1, GLUD1, BRCC3, IRF9, RPS13, FEN1, PNKD, TFB2M, RPL26, EPRS1, MED8, SCARB2, GNB3, SCCPDH, XPO7,
TBCD, YKT6, ATP5F1B, MMP2, ECPAS, HIP1, LMAN1, FBL, ATG2B, CRNN, COPB1, ARHGAP8, DDX17, RAB18, TRAPPC5, MED15, HSPD1, ANXA1, EML4, DCAF11, FNBP1L, DNM1L, TTC4, KARS1, TUFM,
GNAQ, POLRMT, RPL36, IRAK1, COXFA4, MOGS, DHCR7, RFT1, IGF2BP2, LIN7C, NEK9, SCAMP1, CSTF1, KLHL24, ABHD12, KLHL13, SNX12, TMEM205, EIF3I, HOOK2, RAB5B, LRRC59, PDZD8, AUP1, EEF1G,
TRMT112, RPLP2, PPT1, ILF3, SRSF9, SNRPB2, BNIP1, PIK3R1, CHEK1, RPL35, BIN1, PRKAG1, ELOB, STAG1, ATP6V1C2, TMX1, PACSIN2, ARF6, HAUS1, DDB1, PARS2, WDR33, STOML2, TAGLN2, PTGES2,
GYG1, SRSF5, ARAF, CNP, UBC, CCT2, NAGLU, ME2, MMS19, TRAPPC3, SNX3, PSPC1, NAAA, LYN, SMARCC1, SF3B1, ARHGAP1, DICER1, COPZ1, RPL7, EIF4A1, COX17, YLPM1, B3GNT1, RAB6A,
ARL5A, RBM34, AP2B1, CEPT1, USE1, RAB25, SMN2, FAF2, TMEM161A, SLC25A12, FLNC, MTX1, CTSB, ERBIN, GTPBP10, CYB5B, LPCAT1, KIFC1, VPS33A, SNF8, STX12, TOR1AIP2, TFRC, NDUFA10, TNFAIP8,
TRMT10C, VPS33B, REPS1, DHX9, NEDD1, TARS2, ESF1, MVP, GUF1, PPP1R10, U2AF2, TUBB, ATP5MG, TOP1, GADD45GIP1, SDF4, DHRS7B, DNAJC7, KIF11, STAT6, EXOC4, NAP1L1, MOSPD2, PHGDH, IARS1,
DUSP3, GOLGA7, MED9, MTA2, FERMT1, CLPP, ATP5F1D, NEK6, CHCHD6, UVRAG, RPS6KA3, GOPC, RRAS, NSF, RPS4Y1, STEAP3, VDAC2, ACSF2, SPTLC2, MYOF, ATP6V1B2, LRBA, HIP1R, POLR2H, MAD2L1,
PSMD6, CHMP6, SACM1L, LANCL1, MRPS12, PLEKHF2, NDUFA13, LLGL1, DDX20, AKAP8, RHOG, ATP1B3, FIG4, RPL27, CALU, GCFC2, TBC1D15, FXR1, ARHGAP17, PICK1, GOLIM4, RSL1D1, ATR, TAP2, HEXIM2,
TSLIG3A, ABT1, DYNLL1, BTBD9, KPNB1, TECR, ELMO3, SEPTIN8, CUX1, HAUS3, MARK2, PLEK2, U2SURP, TOR1AIP1, RPL22, CHCHD1, SH3BP1, RBM10, CDC42EP1, NOC4L, SNX9, CSE1L, NUCLEOLIN, RARS2, WDR45,
RAB9A, TUBB2A, ILF2, ANAPC7, CCAR1, HKDC1, DIP2B, NUDT21, SLC3A2, MED14, RPS3, CDC42SE2, SAP18, EIF2S3, DAZAP1, FASTKD2, RHOT2, RAB4A, OSBPL11, SF3A1, RANGAP1, BAIAP2, NUP93, RAB11A, HDLBP,
HNRNPA3, IGF2BP3, MARCKS, SUGT1, SPTLC1, DDX5, SERBP1, SLC25A18, SEPTIN2, RUFY1, HAX1, PPP2R2A, RPL24, CSNK2A2, DDX1, ZYG11B, HMGB2, FKBP5, PDS5B, GPKOW, MLLT11, DDX6, STXBP2, RAB10, EIF4H,
AP3M1, FAM27E3, SCYL1, SNRNP200, GDI2, PGAM5, MTREX, PPP5C, JAK1, ELAVL1, TMED9, PNN, LAMTOR3, SF3B5, NEU1, CSNK2B, UNC93B1, EIF4E, MAPKAPK2, ARHGEF1, UTP6, ARL8B, P4HA2, STAT2, DNTTIP2,
SNX15, CLASP2, STX3, AGL, SRSF3, TBC1D4, RPS2, SCFD2, POLR3C, KRT33B, NUDC, USP7, TUBB6, ARL6IP1, RHOT1, SLC25A6, SH3GLB2, SPC25, SRSF6, RPS11, EIF3B, EXOC1, SLC25A10, URGCP, SCAF4,
CPSF2, DDX46, BSG, HNRNPLL, GEMIN2, RPL5, CDC5L, PLEC, HLA-C, XPO4, XRN2, LAGE3, ADRM1, RAB5A, EFTUD2, TSR1, SNRPD3, COX4I1, HNRNPA2B1, QKI, YBX1, GDPD1, DDA1, HNRNPL, ALDH6A1,
CDC42, PTK2, SUPT5H, SGPL1, STX4, CUL4A, OSBPL8, SLC37A4, APPL2, CIB1, ENPP1, HMGB3, RANBP1, NF2, CPSF7, KLHL42, RPS6, NOMO1, RPS12, CPNE7, TMEM109, NDUFA8, COX5A, DNAJC11, PPM1B,
NOP9, HUWE1, MYBBP1A, ATP2B4, ACOT9, SNRPE, FLNA, COPS4, PPP1CA, KPNA2, DCAF4, CDC23, SNW1, CPSF1, ASF1A, AP3D1, COX6C, VPS16, ADNP

Set: CLPB
ClpB homolog, mitochondrial AAA ATPase chaperonin. This gene belongs to the ATP-ases associated with diverse cellular activities (AAA+) superfamily. Members of this superfamily form ring-shaped homo-hexamers and have highly conserved ATPase domains that are involved in various processes including DNA replication, protein degradation and reactivation of misfolded proteins. All members of this family hydrolyze ATP through their AAA+ domains and use the energy generated through ATP hydrolysis to exert mechanical force on their substrates. In addition to an AAA+ domain, the protein encoded by this gene contains a C-terminal D2 domain, which is characteristic of the AAA+ subfamily of Caseinolytic peptidases to which this protein belongs. It cooperates with Hsp70 in the disaggregation of protein aggregates. Allelic variants of this gene are associated with 3-methylglutaconic aciduria, which causes cataracts and neutropenia. Alternative splicing results in multiple transcript variants. [provided by RefSeq, Apr 2015] (NCBI Entrez Gene Database, 81570)
Link: http://www.ncbi.nlm.nih.gov/gene/81570
